Organism: Candida parapsilosis CDC317
Source: Gene Ontology annotations
Aspect: biological process
Evidence codes: IEA electronic annotation

Genes annotated directly (3):
- ADA2 (chromatin-binding transcription regulator): acts upstream of or within, IEA
- RAD50 (MRX complex DNA-binding subunit): acts upstream of or within, IEA
- HOG1 (mitogen-activated protein kinase): acts upstream of or within, IEA

Further genes annotated to more specific terms (1):
CPAR2_406290

GO term: regulation of reciprocal meiotic recombination
Any process that modulates the frequency, rate or extent of recombination during meiosis. Reciprocal meiotic recombination is the cell cycle process in which double strand breaks are formed and repaired through a double Holliday junction intermediate.
Identifier: GO:0010520
Parent terms: is a regulation of DNA recombination; is a regulation of cell cycle process; is a regulation of reproductive process
Regulates: regulates reciprocal meiotic recombination
Child terms with annotated genes: positive regulation of reciprocal meiotic recombination (1)
